Organism: Xenopus tropicalis
Source: Gene Ontology annotations
Aspect: biological process
Evidence codes: ISS sequence or structural similarity

Genes annotated directly (1):
- sirt5 (sirtuin 5): acts upstream of or within, ISS

GO term: peptidyl-lysine demalonylation
The process of removing a malonyl group (CO-CH2-CO) from an malonylated lysine residue in a peptide or protein.
Identifier: GO:0036047
Parent terms: is a peptidyl-lysine modification; is a protein demalonylation
